Organism: Homo sapiens
Source: DSigDB
Evidence: PubChem bioassay activity

Targets (1):
- ESR1 (estrogen receptor 1): Potency 33.4915 uM

Compound: N-Methyl-D-glucamine
